Organism: Canis lupus familiaris
Source: Gene Ontology annotations
Aspect: molecular function
Evidence codes: IEA electronic annotation

Genes annotated directly (1):
- IL18R1 (interleukin 18 receptor 1): enables, IEA

GO term: interleukin-18 binding
Binding to interleukin-18.
Identifier: GO:0042007
Synonyms: IL-18 binding
Parent terms: is a cytokine binding
